protein-hormone receptor activity (GO:0016500)
Mus musculus, miEAA, GO Annotations indirect mature

microRNAs (4):
- mmu-miR-15a-5p
- mmu-miR-17-5p
- mmu-miR-541-5p
- mmu-miR-7b-5p
